Organism: Homo sapiens
Source: Alliance of Genome Resources disease annotations
Evidence codes: IAGP association of genotype and phenotype

Associated genes (1):
- NSMF (NMDA receptor synaptonuclear signaling and neuronal migration factor): implicated, IAGP

Disease: hypogonadotropic hypogonadism 9 with or without anosmia
A hypogonadotropic hypogonadism that is characterized by autosomal dominant inheritance and has material basis in heterozygous mutation in the NELF gene on chromosome 9q34, sometimes in association with mutation in another gene.
Identifier: DOID:0090085
Synonyms: HH9; NSMF-RELATED CONDITION
Parent terms: is a autosomal dominant disease; is a hypogonadotropic hypogonadism; is a Olfaction Disorders
